GO term: calcium-dependent protein kinase regulator activity
Species: Rattus norvegicus
Database: Gene Ontology annotations
Description: Modulates the activity of a calcium-dependent protein kinase, an enzyme which phosphorylates a protein in a calcium-dependent manner.
Identifier: GO:0010858
Parent terms: is a protein kinase regulator activity
Child terms with annotated genes: calcium-dependent protein kinase inhibitor activity (4)
Aspect: molecular function
Evidence codes: ISO sequence orthology

Genes annotated directly (1):
- Hmgb1 (high mobility group box 1): enables, ISO

Further genes annotated to more specific terms (4):
Camk2n1, Ncs1, Camk2n2, Cib1
